trans-synaptic signaling
Homo sapiens, SynGO expert annotations, shown on human orthologs

Identifier: GO:0099537
Parent terms: under synaptic signaling
Child terms with annotated genes: trans-synaptic signaling by lipid (11); trans-synaptic signaling by neuropeptide (1); trans-synaptic signaling by soluble gas (1); trans-synaptic signaling by trans-synaptic complex (9); trans-synaptic signalling via exosome (1); trans-synaptic signaling by BDNF, modulating synaptic transmission (6); trans-synaptic signaling, modulating synaptic transmission (7); chemical synaptic transmission (182)

Genes annotated directly (6):
- FGF22 (fibroblast growth factor 22): (Cultured neurons, Over-expression, Confocal) PMID 27627962
- IGSF11 (immunoglobulin superfamily member 11): (Intact tissue, Genetic transformation, Confocal, Electron Microscopy) PMID 34261648
- NRXN3 (neurexin 3): (Intact tissue, Cultured neurons, Genetic transformation, Confocal, Electrophysiology) PMID 26030848
- PTPRD (protein tyrosine phosphatase receptor type D): (Intact tissue, Genetic transformation, Field recordings, Western blot) PMID 32347567
- PTPRS (protein tyrosine phosphatase receptor type S): (Intact tissue, Genetic transformation, Whole-cell patch clamp, Field recordings) PMID 32142410
- WLS (Wnt ligand secretion mediator): (Intact tissue, Genetic transformation, Over-expression, Antibody, Electron Microscopy, Confocal) PMID 19837038

Further genes annotated to more specific terms (210):
ABCC8, ABHD6, ABR, ADCY1, ADCY8, ADORA2A, ADORA2B, ADORA3, ADRA1A, ADRA2A, ADRB2, AKAP12, AKAP7, ALK, ANKS1B, APBA1, APBA2, ARC, ARHGAP44, ARRB2, ATG5, BACE1, BAIAP2, BAIAP3, BCR,
BDNF, BRAF, BTBD9, CADM1, CAMK4, CAMKV, CBLN1, CBLN2, CBLN4, CDH11, CDH2, CDKL5, CFL1, CHMP2B, CHRM1, CHRM2, CHRNA3, CHRNA4, CHRNA5, CHRNA6, CHRNA7, CHRNB2, CHRNB3, CLMP, CNR1,
CNR2, CNRIP1, CNTNAP4, CPEB1, CYTH1, DAG1, DAGLA, DCC, DGKB, DGKE, DGKI, DLGAP1, DLGAP2, DLGAP3, DNM1, DRD1, DRD2, DRD4, EEA1, EFNB3, EPHA7, EPHB1, FAAH, FABP5, FARP1,
FYN, GABRR1, GHRL, GHSR, GIPC1, GLRA2, GLRA3, GNAI2, GNAO1, GPER1, GRIN3A, GRM2, GRM3, GRM4, GRM5, GRM7, GRM8, GSK3B, GUCY1A1, HIP1, HNRNPK, HTR1A, HTR1B, HTR2A, HTR7,
IGF1, IGF1R, IGSF21, IGSF8, IL1RAP, IL1RAPL1, INA, INSYN1, INSYN2A, IQSEC1, IQSEC2, ITGB1, JAK2, KCNK2, KCNN2, L1CAM, LAMP5, LRFN2, LRRC4, LRRC4C, MAPK3, MAPK8, MAPK9, MGLL, MYO5B,
MYO6, NCAM1, NCAN, NEFH, NEFL, NEO1, NGDN, NGFR, NLGN4X, NOTCH1, NPTN, NR3C2, NRG3, NRGN, NRN1, NRXN1, NRXN2, NTNG1, NTNG2, NTRK2, NXPH1, NXPH4, OPRM1, P2RX3, PACSIN2,
PAFAH1B1, PAK1, PCDH8, PDE4A, PFN1, PFN2, PLAT, PLCB1, PLCB4, PLCG1, PLG, PLPPR4, PPP1R9A, PPP3CA, PPP3R1, PRKACA, PRKAR1B, PRKAR2A, PRKAR2B, PRKCE, PTK2B, PTN, PTPRA, RASGRF1, RASGRF2,
RGS14, ROR2, RPS6KB1, RTN4, SHANK1, SHANK3, SLC1A1, SLC6A6, SLITRK5, SNX14, SORCS3, STAT3, STAU1, STX3, SYNGAP1, SYNGR1, SYNPO, SYNPR, SYP, SYT12, SYT4, TENM2, TENT2, TNR, TRIO,
TRPC1, TUBB2B, UBE2I, UBE3A, VGF, VPS35, WNK1, WNT3A, WNT5A, YWHAH
